IGF2BP3 (Homo sapiens): relations recorded in curated interaction databases

IGF2BP3 interacts with AATF (BioGRID) [PMID 31363146]; ABCF1 (BioGRID) [PMID 22863883]; ACE2 (BioGRID) [PMID 36057605]; ACTB (BioGRID) [PMID 35031058]; ACTBL2 (BioGRID) [PMID 35031058]; ACTG1 (BioGRID) [PMID 35031058]; AGO1 (IntAct) [PMID 17932509]; AHCY (IntAct) [PMID 28877994]; AKAP1 (BioGRID) [PMID 34079125]; ALYREF (BioGRID) [PMID 35031058]; ANLN (BioGRID) [PMID 31586073]; AP2A1 (BioGRID) [PMID 35031058]; AP2B1 (BioGRID) [PMID 35031058]; APOBEC3B (BioGRID) [PMID 34004371]; APOBEC3D (IntAct/BioGRID) [PMID 28514442, 33961781]; ARHGAP24 (BioGRID) [PMID 36168627]; ARL10 (BioGRID) [PMID 35844135]; ARPC1B (BioGRID) [PMID 35031058]; ARPC4 (BioGRID) [PMID 35031058]; ATF1 (BioGRID) [PMID 29884807, 35031058, 35271311]; AURKA (BioGRID) [PMID 23443559]; AXL (IntAct/BioGRID) [PMID 31980649]; BANF1 (BioGRID) [PMID 35031058]; BAP1 (BioGRID) [PMID 35446349]; BCL2L1 (BioGRID) [PMID 27684187].
IGF2BP3 interacts with BCL2L14 (IntAct/BioGRID) [PMID 30833792]; BMI1 (IntAct/BioGRID) [PMID 34316702]; BRCA1 (BioGRID) [PMID 26831064]; BRD4 (BioGRID) [PMID 31239290]; BRD7 (BioGRID) [PMID 30940648]; BTF3 (BioGRID) [PMID 33644029]; BTRC (BioGRID) [PMID 36199071]; C1QBP (BioGRID) [PMID 35271311]; C4A (BioGRID) [PMID 35031058]; C8orf82 (BioGRID) [PMID 32877691]; CALM1 (BioGRID) [PMID 35031058]; CALM2 (BioGRID) [PMID 35031058]; CALM3 (BioGRID) [PMID 35031058]; CAMK2A (IntAct/BioGRID) [PMID 31980649]; CAND1 (IntAct/BioGRID) [PMID 21145461]; CAPRIN1 (BioGRID) [PMID 35271311]; CAPZB (BioGRID) [PMID 35271311]; CAVIN1 (BioGRID) [PMID 35031058]; CBX6 (IntAct/BioGRID) [PMID 21282530, 33961781]; CBX8 (IntAct/BioGRID) [PMID 21282530]; CCDC8 (BioGRID) [PMID 24711643]; CCNF (BioGRID) [PMID 36114006]; CCP110 (IntAct) [PMID 35709258]; CCT8 (BioGRID) [PMID 35031058]; CDK1 (BioGRID) [PMID 35031058].
IGF2BP3 interacts with CDK2 (BioGRID) [PMID 21319273]; CELF1 (BioGRID) [PMID 29395067]; CEP135 (IntAct) [PMID 35709258]; CEP152 (IntAct) [PMID 35709258]; CEP170 (IntAct) [PMID 35709258]; CEP192 (IntAct) [PMID 35709258]; CEP63 (IntAct) [PMID 35709258]; CFTR (IntAct/BioGRID) [PMID 26618866, 31324722, 36012204]; CHD3 (BioGRID) [PMID 28977666]; CHMP4C (BioGRID) [PMID 31586073]; CIT (BioGRID) [PMID 31586073]; CKAP5 (BioGRID) [PMID 35031058]; CLEC14A (BioGRID) [PMID 23979707]; CLTA (BioGRID) [PMID 35271311]; CLTC (BioGRID) [PMID 35031058]; CMTR1 (BioGRID) [PMID 30320910]; CNBP (IntAct/BioGRID) [PMID 17353931]; CNTNAP1 (BioGRID) [PMID 30792309]; COPS5 (IntAct/BioGRID) [PMID 21145461]; CPEB1 (IntAct/BioGRID) [PMID 35140242]; CRYZ (BioGRID) [PMID 22863883]; CTTN (IntAct) [PMID 28877994]; CUL3 (IntAct/BioGRID) [PMID 21145461]; CUL7 (BioGRID) [PMID 24711643]; DAZL (BioGRID) [PMID 29395067].
IGF2BP3 interacts with DBT (BioGRID) [PMID 35031058]; DCPS (BioGRID) [PMID 29478914]; DDRGK1 (BioGRID) [PMID 32807901]; DDX1 (BioGRID) [PMID 22863883]; DDX17 (BioGRID) [PMID 35031058]; DDX21 (BioGRID) [PMID 35271311]; DDX3X (BioGRID) [PMID 34445801]; DDX5 (BioGRID) [PMID 22939629, 26344197, 29212181]; DDX6 (BioGRID) [PMID 35271311]; DHX57 (BioGRID) [PMID 29212181]; DHX9 (BioGRID) [PMID 22863883, 35271311]; DICER1 (IntAct) [PMID 21858095]; DIMT1 (BioGRID) [PMID 22863883, 27684187]; DOT1L (BioGRID) [PMID 35850772]; DRG1 (BioGRID) [PMID 35271311]; DUSP1 (IntAct/BioGRID) [PMID 31980649]; DUX4 (IntAct/BioGRID) [PMID 26816005]; DYRK1A (BioGRID) [PMID 30773093]; E2F1 (IntAct) [PMID 34591642]; ECT2 (BioGRID) [PMID 31586073]; EDC4 (BioGRID) [PMID 22863883]; EEF1D (BioGRID) [PMID 35031058]; EFTUD2 (BioGRID) [PMID 28515276]; EIF2AK2 (IntAct/BioGRID) [PMID 23455922]; EIF2B2 (BioGRID) [PMID 22863883].
IGF2BP3 interacts with EIF2B3 (BioGRID) [PMID 22863883]; EIF2S1 (BioGRID) [PMID 35031058]; EIF2S3 (BioGRID) [PMID 35031058, 35271311]; EIF3B (BioGRID) [PMID 35271311]; EIF4A1 (BioGRID) [PMID 35031058]; EIF4E (BioGRID) [PMID 35031058]; ELAVL1 (BioGRID) [PMID 19322201, 35031058]; ELAVL2 (IntAct/BioGRID) [PMID 28514442, 33961781]; EPRS1 (BioGRID) [PMID 22863883]; ERH (BioGRID) [PMID 35031058]; FAM120A (BioGRID) [PMID 33961781]; FANCD2 (BioGRID) [PMID 31180492]; FASTKD2 (BioGRID) [PMID 33961781]; FBL (IntAct/BioGRID) [PMID 29568061]; FBXO6 (BioGRID) [PMID 22268729]; FBXW7 (BioGRID) [PMID 33658012]; FKBP3 (BioGRID) [PMID 22863883]; FLII (BioGRID) [PMID 22863883]; FMR1 (IntAct/BioGRID) [PMID 26949739, 32525608]; FN1 (IntAct/BioGRID) [PMID 19738201]; FOXK2 (BioGRID) [PMID 35031058]; FUS (BioGRID) [PMID 29884807, 35031058, 35271311]; FZR1 (BioGRID) [PMID 33306668]; G3BP1 (BioGRID) [PMID 26777405, 35031058]; G3BP2 (BioGRID) [PMID 26344197, 35031058, 35271311].
IGF2BP3 interacts with GABARAP (IntAct) [PMID 20562859]; GABARAPL1 (IntAct) [PMID 20562859]; GABARAPL2 (IntAct) [PMID 20562859]; GCSH (BioGRID) [PMID 35271311]; GLDC (BioGRID) [PMID 34244482]; GRN (BioGRID) [PMID 35031058]; GRSF1 (BioGRID) [PMID 29395067, 32877691]; GSK3A (BioGRID) [PMID 36779422]; GSK3B (BioGRID) [PMID 30711629, 36779422]; GSN (BioGRID) [PMID 35031058]; GSPT1 (BioGRID) [PMID 35271311]; GSPT2 (IntAct/BioGRID) [PMID 28514442, 33961781]; GSTP1 (BioGRID) [PMID 35271311]; H1-4 (IntAct/BioGRID) [PMID 28514442, 33961781]; HAPSTR1 (BioGRID) [PMID 35776542]; HDAC11 (IntAct/BioGRID) [PMID 23752268]; HDAC2 (BioGRID) [PMID 30737378]; HECTD1 (BioGRID) [PMID 33711283]; HECTD4 (BioGRID) [PMID 35031058]; HEXIM1 (BioGRID) [PMID 29845934]; HMGA1 (BioGRID) [PMID 35031058]; HMGA2 (BioGRID) [PMID 35031058]; HNRNPA1 (BioGRID) [PMID 17643375, 35031058]; HNRNPA2B1 (BioGRID) [PMID 22863883, 29212181, 35031058, 35271311]; HNRNPA3 (BioGRID) [PMID 35031058].
IGF2BP3 interacts with HNRNPH1 (BioGRID) [PMID 26760575, 35271311]; HNRNPK (BioGRID) [PMID 35031058]; HNRNPL (BioGRID) [PMID 29212181, 35271311]; HNRNPM (BioGRID) [PMID 22863883, 35031058]; HNRNPU (IntAct/BioGRID) [PMID 22863883, 26496610, 35031058]; HNRNPUL2 (BioGRID) [PMID 22939629]; HSCB (IntAct) [PMID 24606901]; HSP90AA1 (BioGRID) [PMID 35031058]; HSPE1-MOB4 (BioGRID) [PMID 35031058]; IARS1 (BioGRID) [PMID 22863883]; IDH1 (BioGRID) [PMID 35031058]; IGF2BP1 (IntAct/BioGRID) [PMID 19029303, 26344197, 29395067, 33961781, 35271311]; IGF2BP2 (BioGRID) [PMID 29395067, 33961781, 35031058]; ILF2 (IntAct/BioGRID) [PMID 22863883, 28514442, 33961781, 35031058]; ILF3 (BioGRID) [PMID 35271311]; IMPDH2 (BioGRID) [PMID 35031058]; JUN (IntAct) [PMID 25609649]; KCTD10 (BioGRID) [PMID 31280863]; KHDRBS2 (BioGRID) [PMID 17643375]; KIF14 (BioGRID) [PMID 31586073]; KIF20A (BioGRID) [PMID 31586073]; KIF23 (BioGRID) [PMID 31586073]; KLF12 (IntAct/BioGRID) [PMID 35140242]; KLF15 (IntAct/BioGRID) [PMID 35140242]; KLF16 (IntAct/BioGRID) [PMID 35140242].
IGF2BP3 interacts with KLF4 (IntAct/BioGRID) [PMID 35140242]; KPNA2 (BioGRID) [PMID 35031058]; KRT17 (BioGRID) [PMID 22863883]; L1TD1 (IntAct) [PMID 25702638]; LAPTM4A (BioGRID) [PMID 22939629]; LARP1B (BioGRID) [PMID 33961781]; LARP4B (BioGRID) [PMID 33961781]; LARP7 (BioGRID) [PMID 26725010, 29845934]; LGALS3BP (BioGRID) [PMID 35031058]; LGALS9 (BioGRID) [PMID 31995728]; LGMN (BioGRID) [PMID 22939629]; LIN28A (IntAct/BioGRID) [PMID 24778252, 24981860, 33961781, 34816099]; LRRC59 (BioGRID) [PMID 32788342, 35031058]; LRRK2 (IntAct) [PMID 31046837]; LSM14A (BioGRID) [PMID 35271311]; MAD2L2 (BioGRID) [PMID 30154076]; MAP1B (BioGRID) [PMID 35031058]; MAP2 (BioGRID) [PMID 22863883]; MAPT (IntAct) [PMID 26269332]; MARCKS (BioGRID) [PMID 35031058]; MATR3 (BioGRID) [PMID 29511296, 29884807]; MDH2 (BioGRID) [PMID 35031058]; MDM2 (BioGRID) [PMID 24147044]; MED20 (IntAct/BioGRID) [PMID 25281560]; MEN1 (BioGRID) [PMID 35850772].
IGF2BP3 interacts with MEOX2 (BioGRID) [PMID 25416956]; MEPCE (BioGRID) [PMID 17643375, 29845934]; METAP2 (BioGRID) [PMID 35271311]; MEX3B (BioGRID) [PMID 29395067]; MIR1-1 (BioGRID) [PMID 28431233]; MIR1-2 (BioGRID) [PMID 28431233]; MIR106A (BioGRID) [PMID 28431233]; MIR106B (BioGRID) [PMID 28431233]; MIR107 (BioGRID) [PMID 28431233]; MIR10B (BioGRID) [PMID 28431233]; MIR122 (BioGRID) [PMID 28431233]; MIR128-1 (BioGRID) [PMID 28431233]; MIR128-2 (BioGRID) [PMID 28431233]; MIR138-1 (BioGRID) [PMID 28431233]; MIR138-2 (BioGRID) [PMID 28431233]; MIR140 (BioGRID) [PMID 28431233]; MIR141 (BioGRID) [PMID 28431233]; MIR143 (BioGRID) [PMID 28431233]; MIR145 (BioGRID) [PMID 28431233]; MIR155 (BioGRID) [PMID 28431233]; MIR15A (BioGRID) [PMID 28431233]; MIR15B (BioGRID) [PMID 28431233]; MIR16-1 (BioGRID) [PMID 28431233]; MIR16-2 (BioGRID) [PMID 28431233]; MIR17 (BioGRID) [PMID 28431233].
IGF2BP3 interacts with MIR18A (BioGRID) [PMID 28431233]; MIR18B (BioGRID) [PMID 28431233]; MIR199A1 (BioGRID) [PMID 28431233]; MIR199A2 (BioGRID) [PMID 28431233]; MIR19A (BioGRID) [PMID 28431233]; MIR19B1 (BioGRID) [PMID 28431233]; MIR19B2 (BioGRID) [PMID 28431233]; MIR200A (BioGRID) [PMID 28431233]; MIR200B (BioGRID) [PMID 28431233]; MIR200C (BioGRID) [PMID 28431233]; MIR205 (BioGRID) [PMID 28431233]; MIR206 (BioGRID) [PMID 28431233]; MIR20A (BioGRID) [PMID 28431233]; MIR20B (BioGRID) [PMID 28431233]; MIR21 (BioGRID) [PMID 28431233]; MIR214 (BioGRID) [PMID 28431233]; MIR221 (BioGRID) [PMID 28431233]; MIR222 (BioGRID) [PMID 28431233]; MIR25 (BioGRID) [PMID 28431233]; MIR29A (BioGRID) [PMID 28431233]; MIR29B1 (BioGRID) [PMID 28431233]; MIR29B2 (BioGRID) [PMID 28431233]; MIR29C (BioGRID) [PMID 28431233]; MIR31 (BioGRID) [PMID 28431233]; MIR34A (BioGRID) [PMID 28431233].
IGF2BP3 interacts with MIR34B (BioGRID) [PMID 28431233]; MIR34C (BioGRID) [PMID 28431233]; MIR363 (BioGRID) [PMID 28431233]; MIR429 (BioGRID) [PMID 28431233]; MIR451A (BioGRID) [PMID 28431233]; MIR7-2 (BioGRID) [PMID 28431233]; MIR7-3 (BioGRID) [PMID 28431233]; MIR9-1 (BioGRID) [PMID 28431233]; MIR9-2 (BioGRID) [PMID 28431233]; MIR9-3 (BioGRID) [PMID 28431233]; MIR92A1 (BioGRID) [PMID 28431233]; MIR92A2 (BioGRID) [PMID 28431233]; MIR93 (BioGRID) [PMID 28431233]; MIR98 (BioGRID) [PMID 28431233]; MIRLET7A1 (BioGRID) [PMID 28431233]; MIRLET7A2 (BioGRID) [PMID 28431233]; MIRLET7A3 (BioGRID) [PMID 28431233]; MIRLET7B (BioGRID) [PMID 28431233]; MIRLET7C (BioGRID) [PMID 28431233]; MIRLET7D (BioGRID) [PMID 28431233]; MIRLET7E (BioGRID) [PMID 28431233]; MIRLET7F1 (BioGRID) [PMID 28431233]; MIRLET7F2 (BioGRID) [PMID 28431233]; MIRLET7G (BioGRID) [PMID 28431233]; MIRLET7I (BioGRID) [PMID 28431233].
IGF2BP3 interacts with MKRN1 (BioGRID) [PMID 31640799, 33961781]; MKRN2 (BioGRID) [PMID 32560817, 33961781]; MNDA (IntAct/BioGRID) [PMID 25665578]; MOV10 (IntAct/BioGRID) [PMID 22658674, 29395067, 30833792]; MRE11 (BioGRID) [PMID 22863883]; MRPL1 (BioGRID) [PMID 33961781]; MRPL13 (BioGRID) [PMID 33961781]; MRPL15 (BioGRID) [PMID 33961781]; MRPL30 (BioGRID) [PMID 33961781]; MRPL32 (BioGRID) [PMID 33961781]; MRPL39 (BioGRID) [PMID 33961781]; MRPL42 (BioGRID) [PMID 33961781]; MRPL9 (BioGRID) [PMID 33961781]; MRPS11 (BioGRID) [PMID 33961781]; MRPS18B (BioGRID) [PMID 33961781]; MRPS23 (BioGRID) [PMID 33961781]; MRPS25 (BioGRID) [PMID 33961781]; MRPS27 (BioGRID) [PMID 33961781]; MRPS31 (BioGRID) [PMID 33961781]; MRPS34 (IntAct/BioGRID) [PMID 28514442, 33961781]; MRPS35 (BioGRID) [PMID 33961781]; MRPS5 (BioGRID) [PMID 33961781]; MRPS9 (BioGRID) [PMID 33961781]; MTERF3 (BioGRID) [PMID 33961781]; MVP (BioGRID) [PMID 35031058].
IGF2BP3 interacts with MYC (IntAct/BioGRID) [PMID 21150319, 35013218]; MYCN (BioGRID) [PMID 35013218]; MYH14 (BioGRID) [PMID 35031058]; MYL12B (BioGRID) [PMID 35031058]; MYL6 (BioGRID) [PMID 35031058]; MYO1C (BioGRID) [PMID 35031058]; NAA40 (BioGRID) [PMID 33916271]; NACA (BioGRID) [PMID 35031058]; NAPA (IntAct) [PMID 28877994]; NAPG (IntAct) [PMID 28877994]; NBEAL2 (IntAct) [PMID 29187380]; NCBP1 (IntAct) [PMID 32960270]; NCBP3 (IntAct) [PMID 32960270]; NCL (BioGRID) [PMID 35031058]; NDUFA3 (BioGRID) [PMID 35271311]; NDUFAF4 (BioGRID) [PMID 22939629]; NEFL (BioGRID) [PMID 35031058]; NEIL3 (BioGRID) [PMID 35031058]; NEK4 (IntAct/BioGRID) [PMID 25798074]; NELFB (BioGRID) [PMID 22863883]; NFX1 (BioGRID) [PMID 31059266]; NGRN (BioGRID) [PMID 33961781]; NHLH1 (IntAct/BioGRID) [PMID 35140242]; NME1 (BioGRID) [PMID 35031058]; NMT1 (BioGRID) [PMID 22863883].
IGF2BP3 interacts with NONO (BioGRID) [PMID 35031058]; NPM1 (IntAct/BioGRID) [PMID 26496610, 35031058]; NR2C2 (BioGRID) [PMID 30463901]; NRAS (IntAct/BioGRID) [PMID 30194290]; NTRK1 (BioGRID) [PMID 25921289]; NUDT21 (BioGRID) [PMID 35031058]; NUFIP2 (BioGRID) [PMID 35031058]; OASL (IntAct/BioGRID) [PMID 30833792]; OBSL1 (BioGRID) [PMID 24711643]; ODF2 (IntAct) [PMID 35709258]; OGT (BioGRID) [PMID 32994395]; OTUD4 (BioGRID) [PMID 31138677]; PA2G4 (BioGRID) [PMID 22863883]; PABPC1 (BioGRID) [PMID 35031058]; PABPC4 (BioGRID) [PMID 35031058]; PABPC5 (BioGRID) [PMID 33961781]; PAIP1 (BioGRID) [PMID 33961781]; PCBP1 (IntAct/BioGRID) [PMID 32296183]; PDCD6 (BioGRID) [PMID 26344197]; PHB1 (BioGRID) [PMID 27025967]; PHGDH (IntAct/BioGRID) [PMID 28877994, 35031058]; PIH1D2 (IntAct/BioGRID) [PMID 25416956, 31515488]; PINK1 (BioGRID) [PMID 31300519]; PLEKHA4 (BioGRID) [PMID 31091453]; PLEKHA7 (IntAct) [PMID 28877994].
IGF2BP3 interacts with POC5 (IntAct) [PMID 35709258]; POLR1E (IntAct) [PMID 17353931]; POM121 (BioGRID) [PMID 35031058]; POM121C (BioGRID) [PMID 35031058]; POTEE (BioGRID) [PMID 35031058]; PPAN (IntAct/BioGRID) [PMID 28514442]; PPIE (BioGRID) [PMID 27684187]; PPP1CC (BioGRID) [PMID 30344098]; PPP3R1 (BioGRID) [PMID 33961781]; PRC1 (BioGRID) [PMID 31586073]; PRKN (BioGRID) [PMID 35256949, 35509820, 35987950]; PRMT1 (BioGRID) [PMID 34728620]; PRR3 (BioGRID) [PMID 33961781]; PSPC1 (BioGRID) [PMID 35271311]; PTBP1 (BioGRID) [PMID 35031058]; PTCD1 (BioGRID) [PMID 33961781]; PUF60 (IntAct/BioGRID) [PMID 17353931]; PUM1 (BioGRID) [PMID 29395067]; PURG (BioGRID) [PMID 33961781]; QARS1 (BioGRID) [PMID 22863883]; RAB27A (IntAct/BioGRID) [PMID 30833792]; RAB2A (BioGRID) [PMID 26344197]; RAB3GAP1 (BioGRID) [PMID 35031058]; RAB5A (HPRD) [PMID 15388334]; RACK1 (BioGRID) [PMID 35031058, 35271311].
IGF2BP3 interacts with RAE1 (BioGRID) [PMID 15851029]; RAF1 (BioGRID) [PMID 36244648]; RARA (BioGRID) [PMID 26496610, 35031058]; RB1CC1 (BioGRID) [PMID 34226595]; RBM14 (BioGRID) [PMID 35271311]; RBM3 (BioGRID) [PMID 26472337]; RBM39 (BioGRID) [PMID 28302793]; RBM42 (BioGRID) [PMID 35271311]; RBM45 (IntAct/BioGRID) [PMID 26979993]; RBM47 (BioGRID) [PMID 29395067, 33961781]; RBM8A (BioGRID) [PMID 35271311]; RBMS1 (BioGRID) [PMID 29395067]; RBMS2 (BioGRID) [PMID 33961781]; RBMX (BioGRID) [PMID 35031058]; RC3H1 (BioGRID) [PMID 23663784, 30209976]; RC3H2 (BioGRID) [PMID 23663784, 30209976]; RCBTB2 (BioGRID) [PMID 35271311]; RCC1L (BioGRID) [PMID 33961781]; RECQL4 (BioGRID) [PMID 29229926]; RFC4 (BioGRID) [PMID 22863883]; RIOK1 (BioGRID) [PMID 21081503]; RNF123 (BioGRID) [PMID 29676528]; RNF31 (BioGRID) [PMID 27545878]; RPL10A (BioGRID) [PMID 35031058]; RPL11 (BioGRID) [PMID 35031058].
IGF2BP3 interacts with RPL13 (BioGRID) [PMID 33961781, 35031058]; RPL14 (BioGRID) [PMID 35031058]; RPL18 (BioGRID) [PMID 35031058]; RPL19 (BioGRID) [PMID 35271311]; RPL21 (BioGRID) [PMID 35031058]; RPL22 (BioGRID) [PMID 35031058]; RPL23 (BioGRID) [PMID 35031058]; RPL23A (BioGRID) [PMID 22863883]; RPL26L1 (BioGRID) [PMID 22863883]; RPL30 (BioGRID) [PMID 35031058]; RPL31 (BioGRID) [PMID 35031058]; RPL37A (BioGRID) [PMID 26344197, 35031058]; RPL38 (BioGRID) [PMID 22863883]; RPL4 (BioGRID) [PMID 35031058, 35271311]; RPL5 (BioGRID) [PMID 35271311]; RPL6 (BioGRID) [PMID 26344197, 35031058]; RPL7A (BioGRID) [PMID 35031058]; RPL8 (BioGRID) [PMID 35031058]; RPLP2 (BioGRID) [PMID 35031058]; RPN1 (IntAct) [PMID 28877994]; RPRD1B (IntAct) [PMID 28877994]; RPS10 (BioGRID) [PMID 35031058]; RPS11 (BioGRID) [PMID 35031058]; RPS13 (BioGRID) [PMID 35031058]; RPS15 (BioGRID) [PMID 35031058].
IGF2BP3 interacts with RPS16 (BioGRID) [PMID 35031058, 35271311]; RPS17 (BioGRID) [PMID 35031058]; RPS18 (BioGRID) [PMID 35031058]; RPS2 (BioGRID) [PMID 33961781, 35031058]; RPS20 (BioGRID) [PMID 34079125, 35031058]; RPS23 (BioGRID) [PMID 35031058]; RPS29 (BioGRID) [PMID 35031058]; RPS3 (BioGRID) [PMID 35031058]; RPS3A (BioGRID) [PMID 35031058]; RPS4X (BioGRID) [PMID 35031058]; RPS6 (IntAct/BioGRID) [PMID 29568061, 35031058]; RPS7 (BioGRID) [PMID 35031058]; RPS8 (BioGRID) [PMID 35031058]; RPS9 (BioGRID) [PMID 35031058]; RPSA (IntAct/BioGRID) [PMID 28877994, 35031058]; RPUSD4 (BioGRID) [PMID 33961781]; RRBP1 (IntAct) [PMID 28877994]; RSPRY1 (IntAct) [PMID 28877994]; RTCB (BioGRID) [PMID 22863883]; RTRAF (BioGRID) [PMID 22863883, 35031058]; SAFB (IntAct) [PMID 28877994]; SDC4 (IntAct) [PMID 28877994]; SEC13 (IntAct) [PMID 28877994]; SEC23A (IntAct) [PMID 28877994]; SEC23B (IntAct) [PMID 28877994].
IGF2BP3 interacts with SEC24C (IntAct) [PMID 28877994]; SEH1L (IntAct) [PMID 28877994]; SEMA7A (IntAct) [PMID 28877994]; SEPHS1 (IntAct) [PMID 28877994]; SEPTIN2 (IntAct) [PMID 28877994]; SEPTIN7 (IntAct) [PMID 28877994]; SERPINH1 (IntAct) [PMID 28877994]; SET (IntAct) [PMID 28877994]; SETD1A (IntAct) [PMID 28877994]; SF1 (IntAct) [PMID 28877994]; SFPQ (IntAct) [PMID 28877994]; SGF29 (IntAct) [PMID 28877994]; SGTA (IntAct) [PMID 28877994]; SH2D3C (IntAct/BioGRID) [PMID 31980649]; SH3BGR (IntAct/BioGRID) [PMID 28514442]; SH3GL1 (IntAct) [PMID 28877994]; SH3KBP1 (IntAct) [PMID 28877994]; SHKBP1 (IntAct) [PMID 28877994]; SIPA1L3 (IntAct) [PMID 28877994]; SIRT7 (BioGRID) [PMID 22586326]; SKA3 (BioGRID) [PMID 33106477]; SLBP (IntAct) [PMID 28877994]; SLC25A11 (BioGRID) [PMID 35031058]; SLC25A5 (BioGRID) [PMID 35031058]; SMN1 (IntAct) [PMID 28877994].
IGF2BP3 interacts with SMN2 (IntAct) [PMID 28877994]; SMTN (IntAct) [PMID 28877994]; SNAI1 (BioGRID) [PMID 29331416]; SNCA (BioGRID) [PMID 36634849]; SNRNP70 (IntAct/BioGRID) [PMID 28877994, 29802200]; SNRPA (BioGRID) [PMID 35271311]; SNRPB (BioGRID) [PMID 35031058, 35271311]; SNRPC (BioGRID) [PMID 35271311]; SNRPE (BioGRID) [PMID 35031058]; SNW1 (IntAct) [PMID 28877994]; SNX9 (IntAct) [PMID 28877994]; SORBS1 (IntAct) [PMID 28877994]; SORBS2 (IntAct) [PMID 28877994]; SOX15 (IntAct/BioGRID) [PMID 35140242]; SOX6 (IntAct/BioGRID) [PMID 35140242]; SP7 (IntAct/BioGRID) [PMID 35140242]; SPINT1 (IntAct) [PMID 28877994]; SPOP (BioGRID) [PMID 32905556]; SPRTN (BioGRID) [PMID 33567341]; SPTAN1 (IntAct) [PMID 28877994]; SPTBN1 (IntAct) [PMID 28877994]; SQSTM1 (IntAct/BioGRID) [PMID 28877994, 30581152, 33545068]; SRC (IntAct) [PMID 28877994]; SRP14 (BioGRID) [PMID 35031058]; SRP68 (BioGRID) [PMID 35271311].
IGF2BP3 interacts with SRP9 (BioGRID) [PMID 35271311]; SRRM2 (IntAct) [PMID 28877994]; SRRT (IntAct) [PMID 28877994]; SRSF7 (BioGRID) [PMID 33961781]; SSR1 (IntAct) [PMID 28877994]; SSRP1 (BioGRID) [PMID 35271311]; STAU1 (BioGRID) [PMID 23125841, 29395067, 35031058, 36232890]; STMN3 (BioGRID) [PMID 35031058]; STOML2 (IntAct) [PMID 28877994]; STON2 (IntAct) [PMID 28877994]; SUPV3L1 (BioGRID) [PMID 33961781]; SYNCRIP (BioGRID) [PMID 29395067]; TARDBP (IntAct) [PMID 32814053]; TLE4 (BioGRID) [PMID 33361760]; TLX1 (IntAct/BioGRID) [PMID 35140242]; TLX2 (IntAct/BioGRID) [PMID 35140242]; TMOD3 (BioGRID) [PMID 35031058]; TMPO (BioGRID) [PMID 35031058]; TNIP2 (BioGRID) [PMID 27609421]; TP53 (BioGRID) [PMID 23443559]; TRIM14 (BioGRID) [PMID 29053956]; TRIM24 (BioGRID) [PMID 35803934]; TRIM25 (IntAct/BioGRID) [PMID 22810585, 29117863, 33436560]; TRIM28 (BioGRID) [PMID 29955894]; TRIM31 (BioGRID) [PMID 34650049].
IGF2BP3 interacts with TRIM50 (BioGRID) [PMID 28431233]; TRIM67 (BioGRID) [PMID 36215168]; TRUB2 (BioGRID) [PMID 33961781]; TUBA1B (BioGRID) [PMID 35031058]; TUBB (BioGRID) [PMID 35031058]; TUBB2A (BioGRID) [PMID 35031058]; TUBB3 (BioGRID) [PMID 35031058]; TUBB8 (BioGRID) [PMID 33961781]; TUBGCP3 (BioGRID) [PMID 23443559]; UBC (BioGRID) [PMID 16196087]; UBQLN1 (BioGRID) [PMID 33277362]; UCHL1 (BioGRID) [PMID 35031058]; UFL1 (BioGRID) [PMID 32807901]; UPF1 (BioGRID) [PMID 35271311]; USP10 (BioGRID) [PMID 29212181, 32382008]; USP11 (BioGRID) [PMID 33594305]; USP14 (BioGRID) [PMID 30425250]; USP16 (BioGRID) [PMID 22939629, 35953000]; USP7 (BioGRID) [PMID 36243803]; VIRMA (BioGRID) [PMID 33961781]; WDR5 (BioGRID) [PMID 33022573]; WEE2-AS1 (BioGRID) [PMID 36168628]; WWOX (BioGRID) [PMID 24550385]; XRCC6 (BioGRID) [PMID 35031058]; YARS2 (BioGRID) [PMID 33961781].
IGF2BP3 interacts with YBX1 (IntAct/BioGRID) [PMID 25497084, 35031058, 35271311]; YBX3 (BioGRID) [PMID 22863883]; YWHAE (BioGRID) [PMID 35031058]; YWHAQ (BioGRID) [PMID 35031058]; ZBTB18 (IntAct) [PMID 35800763]; ZC3H18 (BioGRID) [PMID 29298432]; ZC3H7A (BioGRID) [PMID 30995489]; ZC3HAV1 (BioGRID) [PMID 29395067]; ZNF346 (BioGRID) [PMID 33961781]; ZNF746 (BioGRID) [PMID 25315684]; ZRANB1 (BioGRID) [PMID 35944360].
IGF2BP3 is in a complex with ACIN1 (CORUM) [PMID 12226669]; ALYREF (CORUM) [PMID 12226669]; AQR (CORUM) [PMID 12226669]; BCAS2 (CORUM) [PMID 12226669]; BUD13 (CORUM) [PMID 12226669]; BUD31 (CORUM) [PMID 12226669]; CACTIN (CORUM) [PMID 12226669]; CD2BP2 (CORUM) [PMID 12226669]; CDC40 (CORUM) [PMID 12226669]; CDC5L (CORUM) [PMID 12226669]; CDK12 (CORUM) [PMID 12226669]; CFAP20 (CORUM) [PMID 12226669]; CIRBP (CORUM) [PMID 12226669]; CPSF6 (CORUM) [PMID 12226669]; CRNKL1 (CORUM) [PMID 12226669]; CTNNBL1 (CORUM) [PMID 12226669]; CWC15 (CORUM) [PMID 12226669]; CWC22 (CORUM) [PMID 12226669]; DDX17 (CORUM) [PMID 12226669]; DDX23 (CORUM) [PMID 12226669]; DDX39B (CORUM) [PMID 12226669]; DDX3X (CORUM) [PMID 12226669]; DDX41 (CORUM) [PMID 12226669]; DDX46 (CORUM) [PMID 12226669]; DDX5 (CORUM) [PMID 12226669].
IGF2BP3 is in a complex with DHX15 (CORUM) [PMID 12226669]; DHX16 (CORUM) [PMID 12226669]; DHX38 (CORUM) [PMID 12226669]; DHX8 (CORUM) [PMID 12226669]; DHX9 (CORUM) [PMID 12226669]; DNAJC8 (CORUM) [PMID 12226669]; EFTUD2 (CORUM) [PMID 12226669]; EIF4A3 (CORUM) [PMID 12226669]; ESS2 (CORUM) [PMID 12226669]; HTATSF1 (CORUM) [PMID 12226669]; IK (CORUM) [PMID 12226669]; ISY1 (CORUM) [PMID 12226669]; LSM2 (CORUM) [PMID 12226669]; LSM3 (CORUM) [PMID 12226669]; LSM4 (CORUM) [PMID 12226669]; LSM6 (CORUM) [PMID 12226669]; LSM7 (CORUM) [PMID 12226669]; LUC7L3 (CORUM) [PMID 12226669]; MAGOH (CORUM) [PMID 12226669]; MFAP1 (CORUM) [PMID 12226669]; MOV10 (CORUM) [PMID 12226669]; MTREX (CORUM) [PMID 12226669]; NCBP1 (CORUM) [PMID 12226669]; NCBP2 (CORUM) [PMID 12226669]; NUDT21 (CORUM) [PMID 12226669].
IGF2BP3 is in a complex with PABPC1 (CORUM) [PMID 12226669]; PAXBP1 (CORUM) [PMID 12226669]; PLRG1 (CORUM) [PMID 12226669]; PPIE (CORUM) [PMID 12226669]; PPIH (CORUM) [PMID 12226669]; PPIL1 (CORUM) [PMID 12226669]; PPIL2 (CORUM) [PMID 12226669]; PPIL3 (CORUM) [PMID 12226669]; PPM1G (CORUM) [PMID 12226669]; PPWD1 (CORUM) [PMID 12226669]; PRP4K (CORUM) [PMID 12226669]; PRPF18 (CORUM) [PMID 12226669]; PRPF19 (CORUM) [PMID 12226669]; PRPF3 (CORUM) [PMID 12226669]; PRPF31 (CORUM) [PMID 12226669]; PRPF4 (CORUM) [PMID 12226669]; PRPF40A (CORUM) [PMID 12226669]; PRPF6 (CORUM) [PMID 12226669]; PRPF8 (CORUM) [PMID 12226669]; PUF60 (CORUM) [PMID 12226669]; RBM15 (CORUM) [PMID 12226669]; RBM17 (CORUM) [PMID 12226669]; RBM22 (CORUM) [PMID 12226669]; RBM25 (CORUM) [PMID 12226669]; RBM39 (CORUM) [PMID 12226669].
IGF2BP3 is in a complex with RBM8A (CORUM) [PMID 12226669]; RNPS1 (CORUM) [PMID 12226669]; SART1 (CORUM) [PMID 12226669]; SF1 (CORUM) [PMID 12226669]; SF3A1 (CORUM) [PMID 12226669]; SF3A2 (CORUM) [PMID 12226669]; SF3A3 (CORUM) [PMID 12226669]; SF3B1 (CORUM) [PMID 12226669]; SF3B2 (CORUM) [PMID 12226669]; SF3B3 (CORUM) [PMID 12226669]; SF3B4 (CORUM) [PMID 12226669]; SF3B6 (CORUM) [PMID 12226669]; SLU7 (CORUM) [PMID 12226669]; SMNDC1 (CORUM) [PMID 12226669]; SMU1 (CORUM) [PMID 12226669]; SNRNP200 (CORUM) [PMID 12226669]; SNRNP27 (CORUM) [PMID 12226669]; SNRNP40 (CORUM) [PMID 12226669]; SNRNP70 (CORUM) [PMID 12226669]; SNRPA (CORUM) [PMID 12226669]; SNRPA1 (CORUM) [PMID 12226669]; SNRPB (CORUM) [PMID 12226669]; SNRPB2 (CORUM) [PMID 12226669]; SNRPC (CORUM) [PMID 12226669]; SNRPD1 (CORUM) [PMID 12226669].
IGF2BP3 is in a complex with SNRPD2 (CORUM) [PMID 12226669]; SNRPD3 (CORUM) [PMID 12226669]; SNRPE (CORUM) [PMID 12226669]; SNRPF (CORUM) [PMID 12226669]; SNRPG (CORUM) [PMID 12226669]; SNU13 (CORUM) [PMID 12226669]; SNW1 (CORUM) [PMID 12226669]; SPEN (CORUM) [PMID 12226669]; SRRM1 (CORUM) [PMID 12226669]; SRRM2 (CORUM) [PMID 12226669]; SRRT (CORUM) [PMID 12226669]; SRSF1 (CORUM) [PMID 12226669]; SRSF11 (CORUM) [PMID 12226669]; SRSF2 (CORUM) [PMID 12226669]; SRSF3 (CORUM) [PMID 12226669]; SRSF4 (CORUM) [PMID 12226669]; SRSF5 (CORUM) [PMID 12226669]; SRSF6 (CORUM) [PMID 12226669]; SRSF7 (CORUM) [PMID 12226669]; SRSF9 (CORUM) [PMID 12226669]; SYF2 (CORUM) [PMID 12226669]; TCERG1 (CORUM) [PMID 12226669]; TFIP11 (CORUM) [PMID 12226669]; THOC1 (CORUM) [PMID 12226669]; THOC2 (CORUM) [PMID 12226669].
IGF2BP3 is in a complex with THOC3 (CORUM) [PMID 12226669]; THOC5 (CORUM) [PMID 12226669]; THOC6 (CORUM) [PMID 12226669]; THOC7 (CORUM) [PMID 12226669]; TRA2B (CORUM) [PMID 12226669]; TRIR (CORUM) [PMID 12226669]; TXNL4A (CORUM) [PMID 12226669]; U2AF1 (CORUM) [PMID 12226669]; U2AF2 (CORUM) [PMID 12226669]; U2SURP (CORUM) [PMID 12226669]; USP39 (CORUM) [PMID 12226669]; VIRMA (CORUM) [PMID 12226669]; WBP11 (CORUM) [PMID 12226669]; WTAP (CORUM) [PMID 12226669]; XAB2 (CORUM) [PMID 12226669]; ZNF207 (CORUM) [PMID 12226669].